# positive regulation of myeloid cell differentiation

Organism: Homo sapiens
Source: Gene Ontology annotations
Aspect: biological process
Evidence codes: IBA biological aspect of ancestor; IDA direct assay; IEA electronic annotation; IMP mutant phenotype

Any process that activates or increases the frequency, rate or extent of myeloid cell differentiation.

Genes annotated directly (3):
- HOXA5 (homeobox A5): involved in, IDA PMID:10397719
- FES (FES proto-oncogene, tyrosine kinase): involved in, IMP PMID:2656706
- CSF3 (colony stimulating factor 3): involved in, IEA; IBA

Further genes annotated to more specific terms (96):
ABCB10, ACIN1, ACVR1B, ACVR2A, ANKRD54, ARNT, BRD1, CALCA, CASP8, CCR1, CD4, CD74, CORO1C, CSF1, CTNNBIP1, DCSTAMP, DLK1, EEIG1, ETS1, EVI2B, FADD, FAXDC2, FOXO3, GATA1, GLUL,
HAX1, HCLS1, HIF1A, HLA-DRB1, HMGB2, HSF1, HSPA1A, HSPA1B, ID2, IFNG, IL12B, IL17A, IL23A, IL23R, IL34, IL5, INHBA, ISG15, KAT7, KDM1A, LEF1, LIF, MAPK14, MED1, MIMS2,
MIR145, MIR221, MIR222, MIR486-1, MPL, MTURN, NCKAP1L, NEDD9, NOTCH2, OCSTAMP, PF4, PITHD1, PLA2G3, POU4F1, POU4F2, PPARGC1B, PPP3CA, PRKCA, PRKDC, PRMT1, RAB7B, RCOR1, RHEX, RIPK1, RPTOR,
RUNX1, SCIN, STAT1, STAT3, STAT5B, TAL1, TESC, TGFB1, THPO, TM4SF19, TMEM64, TNF, TNFRSF11A, TNFSF11, TRAF6, TREM2, TRIB1, TYROBP, UNQ5830/PRO19650/PRO19816, ZFP36L1, ZNF16

Identifier: GO:0045639
Synonyms: up regulation of myeloid cell differentiation; up-regulation of myeloid cell differentiation; upregulation of myeloid cell differentiation
Parent terms: is a positive regulation of cell differentiation; is a regulation of myeloid cell differentiation
Regulates: positively regulates myeloid cell differentiation
Child terms with annotated genes: positive regulation of myeloid leukocyte differentiation (57); positive regulation of erythrocyte differentiation (33); positive regulation of megakaryocyte differentiation (11); positive regulation of platelet formation (2)
